Organism: Homo sapiens
Source: miEAA, miRBase Seed family mature

microRNAs (1):
- hsa-miR-12116

microRNA set: UAGGCUU
